Organism: Mus musculus
Source: Enrichr library MGI Mammalian Phenotype 2017
Set type: genes associated with a phenotype

Genes (157):
Smad2, Lmna, Disp1, Bmp2, Tmod1, Etv2, Hand2, Lbx1, Zic3, Vcl, Ncstn, Hand1, Aldh1a2, Ncor2, Spen, Brca1, Grb2, Epb41l5, Gjc1, Foxh1, Erg, Rps6ka6, Mef2c, Cited2, Pxn,
Mapk7, Tal1, Dusp6, Epor, Poglut1, Ttn, Krit1, Ep300, Ankrd17, Ptprj, Myl2, Aplnr, Qki, Zfp36l1, Isl1, Shox2, Fgfr1, Mdm4, Th, Map3k3, Pard3, Pkd2, Fgfr2, Hif1a, Sptbn1,
Gng5, Jup, Foxp1, Ptpn11, Mycn, Parva, Kcnh2, Egln1, Jarid2, Dlc1, Ptch1, Il6st, Lemd2, Ccm2, Xbp1, Hira, Gja1, Ednra, Sox11, Tmed2, Pitx2, Tdg, Csk, Smad5, Tek,
Flt1, Tbx5, Capns1, Tbx20, Zfpm2, Furin, Fhod3, Rxra, Cyp26a1, Tbx3, Tbx1, Itpa, Wdpcp, Pparg, Rapgef2, Erbb3, Nf1, Mesp1, Bcar1, Nckap1, Ntf3, Strap, Elp1, Nodal, Akap13,
Acvr2b, Epo, Rpl38, Map2k5, Rheb, Tfam, Cbs, Epha3, Notch1, Dnah5, Fgf9, Arid3b, Nkx2-5, Fn1, Wt1, Bmp10, Foxo1, Ccn1, Hey2, Crebbp, Nprl3, Sall4, Fbxw7, Dnm1l, Rdh10,
Flrt3, Usp8, Vangl2, Cripto, Heg1, Ptpn12, Gata5, Smad7, Senp2, Pdpn, Cfc1, Vcan, Gata4, Eng, Ncoa6, Thbd, Ssr1, Fbxw7as1, Tgfb1, Paxip1, Aph1a, Mlst8, Slc8a1, Ovol2, Il6,
Pofut1, Fgf8, Tnnt2, Sirt1, Kdm6a, Cop1, Htr2b

Gene list: MP:0000267 abnormal heart development
